Organism: Caenorhabditis elegans
Source: Gene Ontology annotations
Aspect: molecular function
Evidence codes: IDA direct assay; IPI physical interaction

Genes annotated directly (3):
- emr-1 (Emerin homolog 1): enables, IPI with lmn-1 PMID:12684533
- unc-84 (Nuclear migration and anchoring protein unc-84): enables, IPI with lmn-1 PMID:25057012
- lem-2 (LEM protein 2): enables, IDA PMID:12684533

GO term: lamin binding
Binding to lamin; any of a group of intermediate-filament proteins that form the fibrous matrix on the inner surface of the nuclear envelope.
Identifier: GO:0005521
Parent terms: is a protein binding
